GBX1 (gastrulation brain homeobox 1)
Homo sapiens, ChEA3 tissue library, circulatory

Content: genes co-expressed with the factor in samples of this tissue

Co-expressed genes (300):
TRBV21OR9-2, RP3-431P23.2, DDX39AP1, RP11-104D21.1, RP11-196G18.1, CTD-2526L21.2, NDUFA12P1, OR5AP2, RARRES2P8, RP11-10A2.1, RP11-93B21.1, KRTAP22-1, OR1A2, RP11-321E2.5, IGHV3-29, TPMTP4, GPR139, OR52J2P, IGLV1-62, OR9A1P, OR4D8P, RP11-490P13.2, IQCF4P, SIGLEC26P, RP11-778D9.9,
RP11-463J7.3, RP11-726G23.12, OR4A42P, AL357140.1, VENTXP7, DUX4L47, KRTAP26-1, TCP11X2, OR2V2, RP11-63K6.5, RP11-217F16.1, PLA2G2E, MMD2, LHFPL7, RP11-328P23.3, AF228730.8, PRAMEF33, CLPSL1, AC023128.2, RP11-678G14.5, KRT8P40, OR8B10P, TUBB8P3, MBD3L1, USP17L6P,
KB-1125A3.13, IGKV1OR2-2, RP11-665E10.5, OR1L1, RP11-396C23.3, OR13C6P, KB-1572G7.5, SLC25A5P9, RP11-146D12.5, SLC25A38P1, UBE2DNL, PSMC1P6, OR1K1, TMCC1P1, GPHB5, STRCP1, TRAV8-6, PATE1, FAM220BP, RP11-317G22.2, PDIA3P2, MTCO2P23, RP11-554D15.2, AC255093.1, NGB,
AC006499.6, AC004837.3, TMBIM7P, RP11-460N20.3, PGAM1P1, HIGD1AP4, MTATP6P3, SPATA31D1, BOD1L2, CENPUP1, WFDC9, RP11-205M3.1, GAPDHP45, AC003002.4, AC139712.2, PDHA2, KB-226F1.5, GGT8P, RP11-252A24.8, RPS21P1, PPP1R26P4, FAM86KP, RP11-434C1.5, GSTA2, GOLGA2P3Y,
CER1, MESTP4, FABP1, RP11-338L22.3, CGB3, UGT2B29P, TSPY5P, ASCL1, RP11-335E8.1, RP11-585F1.8, MS4A18, ODAD3, GOLGA8K, RP11-314N13.10, SIGLEC16, C20orf173, TRAV8-3, OR55B1P, CH507-254M2.4, HGFAC, RP11-108K14.8, PLCH2, PRR13P3, RP11-235E17.2, LRRC3C,
FTHL18P, CRYBB3, PSPC1P2, CH17-333M13.1, MTND4LP14, RP11-290H9.2, GGN, RP11-203M5.6, LRRC71, RP11-1281K21.2, KB-1572G7.4, BTNL2, ACTL6B, AC104073.1, RP11-735A19.3, KRTAP5-2, GAPDHP75, SDR42E1P5, RP11-541E12.1, AC002553.4, DCST1, PHOSPHO1, SLC26A1, SLC47A1P1, DNM1P28,
KIF28P, OR2AG1, TDRD10, CROCCP4, TNFRSF6B, TSPEAR, MLN, DUX4L50, QRICH2, RAB40AL, RP11-486M3.3, CTD-2135J3.4, AC009014.3, CHAD, MPPED1, TG, PDIA2, SPATA46, RP11-488L18.3, KRTAP5-1, CT47A12, RP11-11A9.2, FEN1P1, AMBRA1, HBQ1,
RP11-335G20.7, PVRIG2P, CCDC154, TBC1D29P, GOLGA8O, NDUFA3P1, IMPDH1P10, KANK3, ZBTB42, AGAP13P, NHERF4, PFN1P6, ZNF71, CTA-313A17.2, PRKXP1, RP11-302M6.4, SCNN1D, SLC2A7, GRID2IP, TBC1D28, GRIFIN, ABCG4, RP11-505K9.3, BCAN, GPR179,
NYAP1, RP13-128O4.3, FAM3D, CCDC183, ALOX12, XXBAC-B476C20.11, DNASE1L2, SVOPL, TRIM46, TNRC18P1, CMTM1, SLC4A11, ATP6V1G1P2, RP4-669L17.8, RAB44, C11orf42, PPP1R3F, SH3RF3, ABCA4, C19orf81, TOR4A, GOLGA2P4, CEL, LMTK1, CIAO2AP2,
ACSF2, RP11-300D11.3, CACNA2D4, AWAT1, AC004985.12, PVR, KARS1P1, NR2E3, RP11-400G3.3, AC132008.1, C11orf91, OR7E128P, MRPS18AP1, HID1, TBC1D3, DNM1P32, RPTOR, PHC1P1, RP11-455B2.9, BCAR1, MYOD1, BORCS6, RP11-434D2.10, PLPPR3, TRIM74,
PGLYRP1, FNDC11, CDCP2, MEF2B, RP3-336K20__B.2, GDF1, HGS, KLK14, DGAT2L6, TBC1D3D, GPAA1P1, TCAF1P1, LRSAM1, ADAMTS13, HSD17B1P1, TRPV4, F8A2, SNRPCP9, PPP1R37, APBB1, GAK, RP13-254B10.1, ZNF815P, PWWP2B, TBC1D3P5,
SEMA6B, EPOR, FOXD4L6, SPTBN5, VPS37D, CTD-2114J12.1, SLC44A4, ZFP92, MRGPRX3, ST8SIA3, KIF1C, STAB1, TEKTIP1, MOB2, OR10AC1, CBARP, PLA2G4C, PIAS4, CYSRT1, GNRH2, DIPK2B, USP17L11, TSPO2, PCDH1, GOLGA8H
